Organism: Homo sapiens
Source: Harmonizome dataset TISSUES Curated Tissue Protein Expression Evidence Scores
Set type: tissue
Association: protein-tissue associations by integrating evidence from manual literature curation
Measurement: association by literature curation

Genes (363):
A4GALT, ABCB5, ABCF1, ABHD10, ADAMTS1, AGGF1, AGPAT3, AHCY, AHNAK2, ALG8, AMBRA1, ANKRD26, ANXA11, ANXA2, ANXA5, ANXA6, APEX1, ARHGAP18, ARL4A, ASCC3, ATAD1, ATP1A1, ATP1B3, ATP6V0A1, ATP6V1B2,
ATP6V1C1, ATP6V1G1, ATP6V1G2, ATRIP, B4GALT7, BAGE2, BATF, BAZ2B, BBS5, BIRC7, BSG, C19orf12, CALU, CANX, CAPG, CBR4, CCDC89, CCNL2, CCT4, CDCA2, CDCA7L, CENPM, CEP41, CGGBP1, CIP2A,
CIPC, CITED1, CLPTM1, CLTC, CNP, COA4, COG1, COQ2, CORO1C, CPEB1, CRISPLD1, CRISPLD2, CRLS1, CSGALNACT1, CSPG4, CTAG1A, CTAG1B, CTAG2, CTBP2, CTSB, CTSD, CWF19L1, DCD, DCT, DDR1,
DHFR2, DHTKD1, DHX33, DNAAF5, DNAJC5, DPP9, DYM, ECH1, ECHDC1, EFEMP2, EHBP1L1, EIF2AK4, ENPP2, EPHA3, EPS15, ERP29, ESCO1, ESYT2, EXD2, EXOC4, EZR, FAAP100, FADS1, FAM89B, FANCD2,
FAP, FASN, FASTKD2, FBLN5, FCRLA, FEM1A, FHOD3, FLOT1, FNDC3B, FOXJ2, FTSJ3, FXYD3, GAGE1, GALR1, GANAB, GBA2, GDAP1, GFOD2, GGH, GIT1, GLRX3, GNA13, GNB1, GNB2, GNB4,
GNG12, GPATCH1, GPNMB, GPR137C, GPR143, GPR153, HAUS4, HHAT, HIF1AN, HJURP, HLA-C, HMCN1, HNRNPUL2, HSP90AA1, HSP90AB1, HSP90B1, HSPA5, HSPA8, HSPB8, HUWE1, IFIH1, IGF1R, IL24, IL9R, ILF3,
INF2, ITGA7, ITGB1, JADE2, KANSL2, KIF15, LAMTOR5, LARP6, LDB3, LGALS1, LNX2, LONP2, LRIF1, LRRC40, LRRC8E, LRRFIP1, LYSET, MAGEC2, MAN2A2, MAP3K3, MCAM, MCFD2, MED8, MELTF, METTL4,
MGAT4B, MICALL1, MKLN1, MKRN2, MLANA, MMP14, MMP2, MOCOS, MPRIP, MRPL11, MRPL21, MRPL28, MRPS35, MRTFA, MTIF3, MTMR12, MTMR14, MUL1, MUM1, MVP, MYH11, NAIF1, NAP1L1, NCAPG, NCOA4,
NCSTN, NFE2L2, NOMO1, NPLOC4, NRTN, NUDT13, OR2C3, P4HB, PAPOLG, PARP8, PARP9, PDCD6IP, PDIA3, PDIA4, PDIA6, PDSS2, PGS1, PIGQ, PIP4P2, PLA1A, PLAT, PLEKHA4, PLEKHF2, PMEL, PNN,
PNPT1, PODXL2, PPIB, PPP4R3A, PPP6R3, PRDX1, PRELID2, PREX1, PTK2, PTK6, PYROXD1, QSOX2, RAB14, RAB1B, RAB27A, RAB27B, RAB2A, RAB30, RAB31, RAB35, RAB38, RAB5A, RAB5B, RAB5C, RAB7A,
RAB8B, RAC1, RAI1, RALGAPB, RAMAC, RAN, RAVER2, RBM12, RBM15, RC3H2, RCC2, RETREG1, RFX7, RGS5, RIOX2, RNF20, RNF213, RPL23A, RPN1, RPRD1B, RRM2, SAMTOR, SCAF4, SCIN, SDCBP,
SEC22B, SENP2, SENP3, SERPINF1, SH3BP1, SHPK, SINHCAF, SKIC3, SLC16A1, SLC17A9, SLC1A4, SLC1A5, SLC24A5, SLC2A1, SLC33A1, SLC3A2, SLC43A3, SLC45A2, SLC7A8, SLTM, SMARCAD1, SMYD3, SNAI2, SNAPIN, SND1,
SPANXC, SPECC1L, SPG11, SPIDR, SPSB1, ST7, ST8SIA1, STK40, STOM, STOX2, SUPT6H, SYNGR1, SYPL1, TACO1, TAPBP, TFRC, THAP4, TM9SF1, TMED1, TMED10, TMEM33, TMEM64, TMTC2, TNC, TNRC6C,
TPP1, TRIM4, TRPV2, TSC22D3, TYR, TYRP1, UAP1L1, UBE2O, UBE2Q2, UGCG, USP10, USP48, USPL1, VCPIP1, VKORC1L1, VPS18, VPS37A, WASL, WDR33, WDR48, WDR81, WWC2, YTHDF1, YWHAB, YWHAE,
YWHAZ, ZBTB2, ZCCHC9, ZFP90, ZFYVE1, ZMYM6, ZNF280A, ZNF48, ZNF526, ZNF598, ZNF689, ZNF786, ZRANB1

Set: melanocyte
An epidermal cell that produces melanin. (BRENDA Tissue and Enzyme Source Ontology, BTO_0000847)
